Organism: Homo sapiens
Source: miEAA, miRTarBase mature

microRNAs (15):
hsa-miR-10a-3p, hsa-miR-10b-5p, hsa-miR-1229-3p, hsa-miR-125b-5p, hsa-miR-149-5p, hsa-miR-18a-3p, hsa-miR-22-3p, hsa-miR-320b, hsa-miR-324-3p, hsa-miR-361-5p, hsa-miR-484, hsa-miR-769-3p, hsa-miR-877-3p, hsa-miR-92a-3p, hsa-miR-93-3p

microRNA set: ACLY
